Organism: Mus musculus
Source: SMPDB, Enrichment Map gene sets
Note: members projected from human orthologs

Genes (15):
Bhmt, Cbs, Chdh, Cth, Dnmt1, Il4i1, Mars1, Mat2a, Mat2b, Msrb2, Msrb3, Mtap, Mthfr, Shmt1, Srm

Pathway: Methionine Metabolism
Identifier: SMP0000033
